Organism: Xenopus laevis
Source: Alliance of Genome Resources disease annotations
Evidence codes: IEA electronic annotation

Associated genes (56):
- ankk1.L (ankyrin repeat and kinase domain containing 1 L homeolog): implicated via orthology, IEA based on ANKK1 (Hsa)
- bdnf.L (brain-derived neurotrophic factor L homeolog): implicated via orthology, IEA based on BDNF (Hsa)
- bdnf.S (brain-derived neurotrophic factor S homeolog): implicated via orthology, IEA based on BDNF (Hsa)
- camk4.L (calcium/calmodulin-dependent protein kinase IV L homeolog): implicated via orthology, IEA based on CAMK4 (Hsa)
- camk4.S (calcium/calmodulin-dependent protein kinase IV S homeolog): implicated via orthology, IEA based on CAMK4 (Hsa)
- ccser1.L (coiled-coil serine rich protein 1 L homeolog): implicated via orthology, IEA based on CCSER1 (Hsa)
- ccser1.S (coiled-coil serine rich protein 1 S homeolog): implicated via orthology, IEA based on CCSER1 (Hsa)
- chrnb3.L (cholinergic receptor, nicotinic beta 3 L homeolog): implicated via orthology, IEA based on CHRNB3 (Hsa)
- chrnb3.S (cholinergic receptor, nicotinic beta 3 S homeolog): implicated via orthology, IEA based on CHRNB3 (Hsa)
- col21a1.L (collagen, type XXI, alpha 1 L homeolog): implicated via orthology, IEA based on COL21A1 (Hsa)
- col21a1.S (collagen, type XXI, alpha 1 S homeolog): implicated via orthology, IEA based on COL21A1 (Hsa)
- comt.2.S (catechol-O-methyltransferase gene 2 S homeolog): implicated via orthology, IEA based on COMT (Hsa)
- comt.L (catechol-O-methyltransferase L homeolog): implicated via orthology, IEA based on COMT (Hsa)
- comt.S (catechol-O-methyltransferase S homeolog): implicated via orthology, IEA based on COMT (Hsa)
- creb1.L (cAMP responsive element binding protein 1 L homeolog): implicated via orthology, IEA based on CREB1 (Hsa)
- creb1.S (cAMP responsive element binding protein 1 S homeolog): implicated via orthology, IEA based on CREB1 (Hsa)
- drd2.L (dopamine receptor D2 L homeolog): implicated via orthology, IEA based on DRD2 (Hsa)
- drd2.S (dopamine receptor D2 S homeolog): implicated via orthology, IEA based on DRD2 (Hsa)
- gabbr1.L (gamma-aminobutyric acid (GABA) B receptor, 1 L homeolog): implicated via orthology, IEA based on GABBR1 (Hsa)
- gabbr1.S (gamma-aminobutyric acid (GABA) B receptor, 1 S homeolog): implicated via orthology, IEA based on GABBR1 (Hsa)
- grm5.L (glutamate receptor, metabotropic 5 L homeolog): implicated via orthology, IEA based on GRM5 (Hsa)
- grm5.S (glutamate receptor, metabotropic 5 S homeolog): implicated via orthology, IEA based on GRM5 (Hsa)
- gstp1.L (glutathione S-transferase pi 1 L homeolog): implicated via orthology, IEA based on GSTP1 (Hsa)
- homer1.L (homer scaffold protein 1 L homeolog): implicated via orthology, IEA based on HOMER1 (Hsa)
- homer1.S (homer scaffold protein 1 S homeolog): implicated via orthology, IEA based on HOMER1 (Hsa)
- htr2a.L (5-hydroxytryptamine (serotonin) receptor 2A, G protein-coupled L homeolog): implicated via orthology, IEA based on HTR2A (Hsa)
- htr2a.S (5-hydroxytryptamine (serotonin) receptor 2A, G protein-coupled S homeolog): implicated via orthology, IEA based on HTR2A (Hsa)
- htr3a.L (5-hydroxytryptamine (serotonin) receptor 3A, ionotropic L homeolog): implicated via orthology, IEA based on HTR3A (Hsa)
- htr3a.S (5-hydroxytryptamine (serotonin) receptor 3A, ionotropic S homeolog): implicated via orthology, IEA based on HTR3A (Hsa)
- klhl5.L (kelch like family member 5 L homeolog): implicated via orthology, IEA based on KLHL5 (Hsa)
- lrrc7.L (leucine rich repeat containing 7 L homeolog): implicated via orthology, IEA based on LRRC7 (Hsa)
- lrrc7.S (leucine rich repeat containing 7 S homeolog): implicated via orthology, IEA based on LRRC7 (Hsa)
- manea.L (mannosidase, endo-alpha L homeolog): implicated via orthology, IEA based on MANEA (Hsa)
- ngf.L (nerve growth factor L homeolog): marker via orthology, IEA based on NGF (Hsa)
- ngf.S (nerve growth factor S homeolog): marker via orthology, IEA based on NGF (Hsa)
- npy2r.L (neuropeptide Y receptor Y2 L homeolog): implicated via orthology, IEA based on NPY2R (Hsa)
- npy2r.S (neuropeptide Y receptor Y2 S homeolog): implicated via orthology, IEA based on NPY2R (Hsa)
- npy2rl.S (neuropeptide Y receptor Y2 like S homeolog): implicated via orthology, IEA based on NPY2R (Hsa)
- nsf.L (N-ethylmaleimide sensitive factor L homeolog): implicated via orthology, IEA based on NSF (Hsa)
- nsf.S (N-ethylmaleimide sensitive factor S homeolog): implicated via orthology, IEA based on NSF (Hsa)
- oprd1.L (opioid receptor delta 1 L homeolog): implicated via orthology, IEA based on OPRD1 (Hsa)
- oprd1.S (opioid receptor delta 1 S homeolog): implicated via orthology, IEA based on OPRD1 (Hsa)
- oprk1.L (opioid receptor kappa 1 L homeolog): implicated via orthology, IEA based on OPRK1 (Hsa)
- oprk1.S (opioid receptor kappa 1 S homeolog): implicated via orthology, IEA based on OPRK1 (Hsa)
- oprm1.L (opioid receptor, mu 1 L homeolog): marker via orthology, IEA based on OPRM1 (Hsa)
- oprm1.S (opioid receptor, mu 1 S homeolog): marker via orthology, IEA based on OPRM1 (Hsa)
- per2.L (period circadian regulator 2 L homeolog): implicated via orthology, IEA based on PER2 (Hsa)
- prl.2.L (prolactin, gene 2 L homeolog): marker via orthology, IEA based on PRL (Hsa)
- prl.2.S (prolactin, gene 2 S homeolog): marker via orthology, IEA based on PRL (Hsa)
- prl.L (prolactin, gene 1 L homeolog): marker via orthology, IEA based on PRL (Hsa)
- prl.S (prolactin, gene 1 S homeolog): marker via orthology, IEA based on PRL (Hsa)
- prmt6.S (protein arginine methyltransferase 6 S homeolog): marker via orthology, IEA based on PRMT6 (Hsa)
- tacr3.L (tachykinin receptor 3 L homeolog): implicated via orthology, IEA based on TACR3 (Hsa)
- tacr3.S (tachykinin receptor 3 S homeolog): implicated via orthology, IEA based on TACR3 (Hsa)
- tph2.L (tryptophan hydroxylase 2 L homeolog): implicated via orthology, IEA based on TPH2 (Hsa)
- tph2.S (tryptophan hydroxylase 2 S homeolog): implicated via orthology, IEA based on TPH2 (Hsa)

Disease: cocaine dependence
A drug dependence that is a psychological dependency on the regular use of cocaine.
Identifier: DOID:9975
Synonyms: cocaine addiction; cocaine dependences
Parent terms: is a Cocaine-Related Disorders; is a drug dependence
